Compound: CAPSAZEPINE
Species: Homo sapiens
Database: Probes & Drugs

Targets (36):
- ALDH1A1 (aldehyde dehydrogenase 1 family member A1): biochemical pActivity 4.75
- ALOX12 (arachidonate 12-lipoxygenase, 12S type): biochemical pActivity 4.9
- ALOX15 (arachidonate 15-lipoxygenase): biochemical pActivity 5.6
- AMPC: biochemical pActivity 5.05
- BLM (BLM RecQ like helicase): biochemical pActivity 4.7
- CYP1A2 (cytochrome P450 family 1 subfamily A member 2): biochemical pActivity 4.7
- CYP2C19 (cytochrome P450 family 2 subfamily C member 19): biochemical pActivity 6.5
- CYP2C9 (cytochrome P450 family 2 subfamily C member 9): biochemical pActivity 5.4
- CYP2D6 (cytochrome P450 family 2 subfamily D member 6 (gene/pseudogene)): biochemical pActivity 4.9
- CYP3A4 (cytochrome P450 family 3 subfamily A member 4): biochemical pActivity 5.5
- FBXO3 (F-box protein 3): biochemical pActivity 4.6
- FFP: biochemical pActivity 4.3
- FTL (ferritin light chain): biochemical pActivity 4.55
- GMNN (geminin DNA replication inhibitor): biochemical pActivity 5.45
- HIF1A (hypoxia inducible factor 1 subunit alpha): biochemical pActivity 5.3
- HPGD (15-hydroxyprostaglandin dehydrogenase): biochemical pActivity 4.72
- HSD17B10 (hydroxysteroid 17-beta dehydrogenase 10): biochemical pActivity 5.8
- KDM4E (lysine demethylase 4E): biochemical pActivity 4.47
- KMT2A (lysine methyltransferase 2A): biochemical pActivity 4.95
- L3MBTL1 (L3MBTL histone methyl-lysine binding protein 1): biochemical pActivity 4.4
- LEF: biochemical pActivity 4.85
- LMNA (lamin A/C): biochemical pActivity 5.05
- MAPK1 (mitogen-activated protein kinase 1): biochemical pActivity 4.5
- MAPT (microtubule associated protein tau): biochemical pActivity 4.88
- MEN1 (menin 1): biochemical pActivity 4.95
- NFKB1 (nuclear factor kappa B subunit 1): biochemical pActivity 5.4
- NPSR1 (neuropeptide S receptor 1): biochemical pActivity 5.0
- POLB (DNA polymerase beta): biochemical pActivity 4.55
- RORC (RAR related orphan receptor C): biochemical pActivity 4.55
- TGR: biochemical pActivity 4.35
- THPO (thrombopoietin): biochemical pActivity 5.0
- TRPM8 (transient receptor potential cation channel subfamily M member 8): antagonist; biochemical pActivity 4.75; cellular pActivity 4.3
- TRPV1 (transient receptor potential cation channel subfamily V member 1): antagonist; biochemical pActivity 7.4; cellular pActivity 7.0
- TRPV2 (transient receptor potential cation channel subfamily V member 2): biochemical pActivity 6.22
- TRPV4 (transient receptor potential cation channel subfamily V member 4): biochemical pActivity 6.22
- TSHR (thyroid stimulating hormone receptor): biochemical pActivity 4.6
